Bordetella pertussis 18323: curated Gene Ontology annotations
Source: UniProt-GOA
Evidence codes: EXP inferred from experiment; IDA direct assay; IMP mutant phenotype; ISS sequence or structural similarity

cAMP biosynthetic process (biological process, GO:0006171)
- cya (Bifunctional hemolysin/adenylate cyclase): involved in, IDA PMID:7525549

hemolysis in another organism (biological process, GO:0044179)
- cya: involved in, IDA PMID:7525549

extracellular region (cellular component, GO:0005576)
- cya: located in, EXP PMID:2905265

adenylate cyclase activity (molecular function, GO:0004016)
- cya: enables, ISS

calcium ion binding (molecular function, GO:0005509)
- cya: enables, IDA (has input ChEBI:29108) PMID:19015266; enables, EXP (has input ChEBI:29108) PMID:19015266

channel activity (molecular function, GO:0015267)
- cya: enables, IDA PMID:7525549

host cell surface binding (molecular function, GO:0046812)
- cya: enables, IMP PMID:27058787

toxin activity (molecular function, GO:0090729)
- cya: enables, IMP PMID:27058787
